Organism: Xenopus laevis
Source: Gene Ontology annotations
Aspect: biological process
Evidence codes: ISS sequence or structural similarity

Genes annotated directly (3):
- celf3.L (CUGBP, Elav-like family member 3 L homeolog): acts upstream of or within, ISS
- celf3.S (CUGBP, Elav-like family member 3 S homeolog): acts upstream of or within, ISS
- rbmx.S (RNA binding motif protein X-linked S homeolog): acts upstream of or within, ISS

GO term: positive regulation of mRNA splicing, via spliceosome
Any process that activates or increases the rate or extent of mRNA splicing via a spliceosomal mechanism.
Identifier: GO:0048026
Synonyms: positive regulation of nuclear mRNA splicing, via spliceosome; up regulation of nuclear mRNA splicing, via spliceosome; up-regulation of nuclear mRNA splicing, via spliceosome; upregulation of nuclear mRNA splicing, via spliceosome
Parent terms: is a positive regulation of RNA splicing; is a regulation of mRNA splicing, via spliceosome; is a positive regulation of mRNA processing
Regulates: positively regulates mRNA splicing, via spliceosome
